# protein autoprocessing (GO:0016540)

Organism: Mus musculus
Source: miEAA, GO Annotations indirect mature

microRNAs (15):
mmu-miR-425-5p, mmu-miR-7a-5p, mmu-miR-3470b, mmu-miR-3087-3p, mmu-miR-3113-5p, mmu-miR-297a-5p, mmu-miR-136-5p, mmu-miR-3064-5p, mmu-miR-694, mmu-miR-3085-3p, mmu-miR-122-5p, mmu-miR-1896, mmu-miR-17-5p, mmu-miR-3103-3p, mmu-miR-5101
